GO term: regulation of endoplasmic reticulum unfolded protein response
Species: Drosophila melanogaster
Database: Gene Ontology annotations
Description: Any process that modulates the frequency, rate or extent of endoplasmic reticulum unfolded protein response.
Identifier: GO:1900101
Synonyms: regulation of ER unfolded protein response; regulation of erUPR
Parent terms: is a regulation of intracellular signal transduction; is a regulation of response to endoplasmic reticulum stress
Regulates: regulates endoplasmic reticulum unfolded protein response
Child terms with annotated genes: negative regulation of endoplasmic reticulum unfolded protein response (2); regulation of IRE1-mediated unfolded protein response (2)
Aspect: biological process
Evidence codes: ISS sequence or structural similarity

Genes annotated directly (1):
- CG34310 (uncharacterized protein): involved in, ISS

Further genes annotated to more specific terms (3):
- BI-1 (Bax Inhibitor-1)
- Fic (Fic domain-containing protein)
- Gp93 (Glycoprotein 93)
